Organism: Drosophila melanogaster
Source: Gene Ontology annotations
Aspect: molecular function
Evidence codes: IBA biological aspect of ancestor

Genes annotated directly (1):
- elg1 (enhanced level of genomic instability 1): enables, IBA

GO term: DNA clamp unloader activity
Facilitating the opening of the ring structure of the PCNA complex, or any of the related sliding clamp complexes, and their removal from the DNA duplex, driven by ATP hydrolysis.
Identifier: GO:0061860
Synonyms: DNA clamp unloading activity
Parent terms: is a ATP-dependent activity, acting on DNA
